GO term: cysteine-type endopeptidase activity
Species: Mus musculus
Database: Gene Ontology annotations
Description: Catalysis of the hydrolysis of internal, alpha-peptide bonds in a polypeptide chain by a mechanism in which the sulfhydryl group of a cysteine residue at the active center acts as a nucleophile.
Identifier: GO:0004197
Synonyms: thiol endopeptidase activity
Parent terms: is a endopeptidase activity; is a cysteine-type peptidase activity
Child terms with annotated genes: GPI-anchor transamidase activity (3); calcium-dependent cysteine-type endopeptidase activity (15); ubiquitin-like protein-specific endopeptidase activity (5)
Aspect: molecular function
Evidence codes: EXP inferred from experiment; IBA biological aspect of ancestor; IDA direct assay; IEA electronic annotation; IGI genetic interaction; IMP mutant phenotype; ISO sequence orthology; ISS sequence or structural similarity; NAS non-traceable author statement

Genes annotated directly (26):
- Atg4c (autophagy related 4C, cysteine peptidase): enables, IBA; IEA; ISO
- BC051665 (cDNA sequence BC051665): enables, IBA; IEA; ISO
- Casp1 (caspase 1): enables, IDA (has input Casp7; part of protein maturation; part of defense response to bacterium) PMID:18667412; IDA PMID:21147462; IDA PMID:23395675; IDA (part of positive regulation of inflammatory response; part of protein maturation; has input Gsdmd) PMID:32109412; 7 more
- Casp12 (caspase 12): enables, IDA (has input Casp9; has input Casp12) PMID:12097332; IEA; IBA
- Casp14 (caspase 14): enables, IDA PMID:17515931; IEA
- Casp2 (caspase 2): enables, IDA PMID:16183742; IEA; IBA; ISO
- Casp3 (caspase 3): enables, IDA PMID:12124386; IDA PMID:14657025; IDA PMID:15456877; IDA PMID:16183742; 8 more
- Casp4 (caspase 4, apoptosis-related cysteine peptidase): enables, IDA (has input Casp4; part of protein autoprocessing; part of protein maturation) PMID:30135078; IDA (has input Gsdmd; part of protein maturation) PMID:30135078; IMP PMID:30392956; IDA PMID:32109412; 4 more
- Casp6 (caspase 6): enables, IEA; ISS; IBA; ISO
- Casp7 (caspase 7): enables, IDA PMID:16183742; IDA (has input Rps18; has input Rpl28; has input Nifk; has input Npm1; has input Ebna1bp2) PMID:19759058; IDA (has input Xkr9; has input Xkr8; has input Xkr4) PMID:25231987; IDA (part of protein maturation; occurs in hepatocyte; occurs in extracellular region; has input Smpd1; directly positively regulates acid sphingomyelin phosphodiesterase activity) PMID:35705808; 5 more
- Casp8 (caspase 8): enables, IDA PMID:12065591; IDA PMID:15456877; IDA PMID:16183742; IGI with Cflar (occurs in fibroblast) PMID:21368763; 9 more
- Casp9 (caspase 9): enables, IDA PMID:16183742; IEA; ISS; IBA; 1 more
- Cflar (CASP8 and FADD-like apoptosis regulator): enables, IEA; IBA
- Cts3 (cathepsin 3): enables, IEA; ISO
- Ctsb (cathepsin B): enables, IDA (has input Prss3b) PMID:30487519; IEA; ISS; IBA; 1 more
- Ctsf (cathepsin F): enables, IEA; IBA
- Ctsh (cathepsin H): enables, IDA PMID:17500053; IEA; IBA; ISO
- Ctsk (cathepsin K): enables, IEA; IBA; ISO
- Ctsl (cathepsin L): enables, EXP PMID:8554545; IEA; ISS; IBA; 1 more
- Ctss (cathepsin S): enables, EXP PMID:15308097; IDA (has input Mrgprx1; part of sensory perception of itch) PMID:26216096; IEA; IBA; 1 more
- Espl1 (extra spindle pole bodies 1, separase): enables, IEA; IBA
- Lgmn (legumain): enables, IDA (has input Tardbp; occurs in frontal cortex) PMID:22718532; EXP PMID:24407422; IMP (has input Mapt; part of response to acidic pH; occurs in kidney; has input Mapt; part of response to acidic pH) PMID:25326800; IDA (has input Mpeg1; part of protein maturation) PMID:37347855; 5 more
- Sfrp1 (secreted frizzled-related protein 1): enables, IEA; ISO
- Usp29 (ubiquitin specific peptidase 29): enables, IDA (has input Cgas) PMID:32457395
- Usp7 (ubiquitin specific peptidase 7): enables, IMP PMID:21268065; ISO
- Usp9x (ubiquitin specific peptidase 9, X chromosome): enables, IDA (part of protein deubiquitination; has input Peg10) PMID:30951545

Genes annotated directly: enables, ISS; IEA; ISO (10):
- Usp10 (ubiquitin specific peptidase 10)
- Usp12 (ubiquitin specific peptidase 12)
- Usp15 (ubiquitin specific peptidase 15)
- Usp16 (ubiquitin specific peptidase 16)
- Usp20 (ubiquitin specific peptidase 20)
- Usp27x (ubiquitin specific peptidase 27, X chromosome)
- Usp30 (ubiquitin specific peptidase 30)
- Usp33 (ubiquitin specific peptidase 33)
- Usp34 (ubiquitin specific peptidase 34)
- Usp49 (ubiquitin specific peptidase 49)

Genes annotated directly: enables, ISS; ISO (4):
- Usp37 (ubiquitin specific peptidase 37)
- Uchl1 (ubiquitin carboxy-terminal hydrolase L1)
- Usp13 (ubiquitin specific peptidase 13 (isopeptidase T-3))
- Usp11 (ubiquitin specific peptidase 11)

Genes annotated directly: enables, IBA (10):
- Atg4a (autophagy related 4A, cysteine peptidase)
- Ctsz (cathepsin Z)
- Ctsc (cathepsin C)
- Capn7 (calpain 7)
- 4930486L24Rik (RIKEN cDNA 4930486L24 gene)
- Atg4d (autophagy related 4D, cysteine peptidase)
- Cts7 (cathepsin 7)
- Ctso (cathepsin O)
- Ctsw (cathepsin W)
- Ctsr (cathepsin R)

Genes annotated directly: enables, IEA (9):
Tinag, Ctsq, Malt1, Ctsll3, Blmh, Pigk, Cts6, Usp1, Usp48

Genes annotated directly: enables, IBA; ISO (4):
- Cts8 (cathepsin 8)
- Ctsj (cathepsin J)
- Atg4b (autophagy related 4B, cysteine peptidase)
- Ctsm (cathepsin M)

Complexes and other annotated entities (9):
- Caspase-1 complex: enables, IDA PMID:18725521
- Caspase-3 complex: enables, IDA PMID:19759058
- Caspase-7 complex: enables, IDA PMID:19759058
- Caspase-8 complex: enables, NAS PMID:9729047
- NLRP1a inflammasome: enables, NAS PMID:25879281
- NLRP1b inflammasome, allele-1 variant: enables, NAS PMID:25879281
- NLRP1b inflammasome, allele-2 variant: enables, NAS PMID:25879281
- NLRP1b inflammasome, allele-3 variant: enables, NAS PMID:25879281
- NLRP1b inflammasome, allele-5 variant: enables, NAS PMID:25879281

Further genes annotated to more specific terms (21):
Capns1 Senp2 Senp7 Senp1 Senp6 Capn3 Adgb Gpaa1 Capn1 Capn5 Capn10 Capn15 Capn8 Pigu Capn2 Capns2 Senp5 Capn9 Capn13 Capn11 Capn12
